Organism: Homo sapiens
Source: Harmonizome dataset CTD Gene-Chemical Interactions
Set type: chemical
Association: gene-chemical associations by manual literature curation
Measurement: association by literature curation

Genes (10):
- CCNA2 (cyclin A2)
- CASP3 (caspase 3)
- RB1 (RB transcriptional corepressor 1)
- CDK2 (cyclin dependent kinase 2)
- PARP1 (poly(ADP-ribose) polymerase 1)
- BCL2 (BCL2 apoptosis regulator)
- BAX (BCL2 associated X, apoptosis regulator)
- CCNE1 (cyclin E1)
- CYCS (cytochrome c, somatic)
- E2F1 (E2F transcription factor 1)

Gene set: aspidin BB
Link: http://ctdbase.org/detail.go?type=chem&acc=C010302
